# BIOCARTA_MCALPAIN_PATHWAY

Organism: Mus musculus
Source: MSigDB 2026.2.Mm, BioCarta pathways

mCalpain and friends in Cell motility. The mammalian calpain gene family currently contains 13 distinct large subunit products most of which complex with one of two smaller 30kDa subunits. ( An excellent introduction to the calpain family can be found on a web site created by Valery Thompson http://ag.arizona.edu/calpains/index.html ) One of the most carefully studied functions of the calpains is the regulation of integrin-mediated cell migration. Calpains digests the links between the actin cytoskeleton and several focal adhesion complex proteins; talin, paxillin and focal adhesion kinase. The release from the focal adhesion complex facilitates migration. Calpestatin is an inhibitor expressed in most cells. Calpestatin binds the four inhibitory domains of calpain. Release from calpestatin does not activate calpain. Activation requires additional signaling, coactivators and an appropriate calcium concentration. During cell migration calpain1 (mu-calpain) acts at the leading edge as a response to integrin signals or calcium fluxuations due to the stretch activated calcium channels. Calpain1 cleaves the target proteins, talin, exzrin, paxillin and the cytoplasmic tail of the integrins B1(a) and B3(b) to release the adhesion and form new adhesions. Calpain2 (M-calpain) is believed to be membrane bound and functions at the trailing edge of the migrating cell to cleave the integrins in response to growth factor receptor signals. PKA functions to down regulate or inhibit calpain2. Disease related notes: In Alzheimers disease, amyloid peptides interfere with calpain activity causing a mislocalization of cdk5. Deregulated cdk5 hyperphosphorylates tau promoting cell death in neurons. Mutations in the muscle specific calpain p94 lead to Limb Girdle muscular dystrophy 2A (LGMD2A). Over activity of calpains due to elevated calcium leads to tissue damage in the heart and brain

Members (19):
Prkar1b, Acta1, Ezr, Mylk, Capns1, Prkacb, Cxcr3, Prkar2b, Capn1, Hras, Itga1, Prkar1a, Egfr, Egf, Tln1, Capn2, Itgb1, Myl2, Prkar2a
